# Primary somatosensory area

Organism: Mus musculus
Source: Enrichr library Allen Brain Atlas
Set type: genes expressed above or below the brain average in a brain structure
Resource: http://www.brain-map.org/

Up-regulated or higher (301):
A2ml1, Abcb6, Abcd2, Abhd14a, Abl1, Acap1, Aco1, Acrv1, Acvr1c, Adam33, Adamts9, Adrb1, Afap1l1, Aggf1, Agmat, Akirin1, Ammecr1l, Anxa11, Ap4s1, Apba2, Arfgap3, Arhgap25, Arhgef25, Arl5c, Arpp19,
Atg4c, Atoh8, Bhlhe40, Bmp1, Brd7, Brip1, Brsk1, C11ORF57, C17ORF59, C17ORF96, C3ORF14, C7ORF25, Cables1, Cacnb4, Cacng2, Camk1g, Camta2, Cav2, Cbx6, Ccdc86, Cchcr1, Cckbr, CCL21, Ccng1, Ccng2,
Ccnt1, Cd72, Cdc26, Cdh12, Cebpd, Chmp7, Chrm3, Chrnd, Cnot7, Cntn3, Coch, Col19a1, Commd4, Coq9, Creb3l4, Cry2, Crybb1, Ctu1, Cux2, CXORF56, Cyrib, D130043K22Rik, Dact2, Dcbld2, Ddx19a,
Dennd5b, Dhrs7c, Dlgap3, Dolpp1, Dpep3, Dpp8, Dpy19l1, Drp2, Dtwd1, Dusp3, Dut, E2f8, Efhd2, Efna5, Egln1, Exoc8, Extl1, Extl3, Eya4, Fadd, FAM205A, Fam8a1, Fancg, Ferry3, Fgfr1op2,
Foxa3, Foxo3, G2e3, Gas2l3, Gask1b, Gca, Gcc1, Gipc1, Gpa33, Gpr21, Grpr, Gsc2, Hao2, Hddc3, Hdhd5, Hecw2, Hoxc12, Hoxd12, Hpgds, Hs6st3, Ier5, Igsf5, Igsf9b, Il17ra, Insm2,
Irgq, Irx6, Itgav, Itpa, Jdp2, Jsrp1, Katnal1, Kcnb1, Kcnh5, Kcnh7, Kcnq5, Kcnt2, KIAA1107, KIAA1549L, KIAA1715, Klhdc1, Klhl20, Klk5, Klk9, Krt77, Larp1, Leng9, Lmtk2, Lrp1, Lrrc4c,
Lrrc57, Lrwd1, Lsm6, Ly6e, Melk, Hgf, Mical1, Mical2, Mllt3, Mmadhc, Mmgt1, Mnx1, Mphosph6, Mras, Mrpl48, Mtus2, Myl4, Mylk3, Myo18a, Myo9b, Nanos2, Ncf2, Ndfip2, Nectin3, Neto2,
Nexn, Nlk, Nmd3, Arc, Nqo1, Opn1sw, Or2b11, Or52h1, Padi3, Pak5, Pamr1, Pcdh7, Pcdhb4, Pde8b, Pdk1, Pdp1, Pdzrn3, Pik3r1, Pik3r5, Pip5k1c, Pir, Pkdrej, Pak1, Pknox2, Plxnd1,
Polr3h, Ppid, Ppm1l, Ppp1r37, Prex1, Prickle1, Prkag1, Prkcb, Prokr1, Prrg3, Psmg3, Ptn, Qtman, R3hdm1, Rab6a, Raph1, Rassf3, Rftn2, Rhobtb2, Rnf146, Rnf214, Rorb, Rpap3, Rpp25, Satb1,
Satb2, Sel1l3, Septin1, Septin8, Serpinc1, Setd2, Sidt1, Sinhcaf, Slc10a2, Slc30a4, Slc30a7, Slc4a11, Slc60a1, Slc9a9, Slitrk5, Smap1, Smtnl1, Snai1, Snw1, Snx12, Soat2, Sorcs1, Spag5, Spats2l, Spire1,
Spry2, Ssr4, Stard3, Stard8, Stx1a, Synpo2l, Syt12, Sytl2, Tbc1d30, Tbc1d7, Tbrg1, Thbs4, Timm8b, Tlnrd1, Tmem132d, Tmem14a, Tmem196, Tmem215, Tmem42, Tmem86a, Tmem88, Tnfrsf11a, Trak2, Trim27, Tsen34,
Tspan11, Tspan17, Ttc7, Ttll11, Tyrp1, UGT2B7, Usp10, Utp25, Vasn, Vps26c, Vps72, Vps8, Wdr5, Wdr83, Wnt10a, Wnt9a, Ykt6, Ypel3, Zbed3, Zbtb45, Zdhhc2, Zdhhc8, Zfp281, Zfp697, Zic4,
ZNF226

Down-regulated or lower (300):
A2m, Aarsd1, Abat, Abhd4, Adam28, Adamts16, Adamts2, Adhfe1, Ahcyl2, Akna, Akr1d1, Aldh1l1, Amigo2, Amy2b, Ano6, Apeh, Hap1, Apool, Aqp4, Arhgap36, Arl10, Arrdc1, Atf3, Atp11a, Atp13a4,
Atp1a2, Atp5pf, Axin1, Baiap3, Bcan, Bcs1l, Bex3, Bpifa1, Btd, C15ORF26, C16ORF62, C1ql2, Cachd1, Cacng5, Calb2, Carhsp1, Cbx5, Ccdc106, Cd74, Cd81, Cdkal1, Cdkn2c, Chd7, Chrm5, Chst2,
Ciao1, Clic6, Clrn3, Cmtm5, Cmtm8, Col9a1, Coq7, Cp, Crlf2, Csf1, Ctnna3, Ctss, Cyb561d2, Cyp2e1, Daam2, Dcn, Ddc, Dkk4, Dlk1, Dnajc19, Dock6, Dpysl3, Dpysl5, Dscam, Dtd1,
Ece2, Eddm3b, Efemp2, Elmo1, Elof1, Eml6, Endod1, Entpd2, Exosc1, Exosc3, Fabp12, Fads1, Fam89b, Fbxl13, Fbxl4, Fcgrt, Fchsd2, Fgfr1, Fhl1, Fibp, Folr2, Fpgs, Fstl1, Fzd8, Galns,
Get1, Gfap, Gfra1, Gfus, Ghr, Gjb6, Glb1l3, Glo1, Glp1r, Glra1, Glra2, Glra3, Gltp, Glud1, Gmps, Gnai3, Gnat1, Gpc5, Gphn, Gpn3, Gpr139, Gpr171, Gprc5b, Gpx3, Grb10,
Ngb, Hcrtr1, Higd1a, Hmga1, Hmgcs2, Hopx, Hoxb13, Hs6st2, Htr2c, Igdcc4, Igf2, Il17rb, Il17rc, Inpp4b, Isl1, Isoc1, Isyna1, Itih3, Jarid2, Junb, Kcnd3, Kcne4, Kcnh8, Kcnj13, Klhl34,
Klkb1, Ldlr, Letmd1, Lgals8, Lhfpl3, Lhx5, Lrig1, Mageb1, Maged2, Magel2, Mapk3, Mapkap1, Ebf3, Masp2, Mep1b, Mettl21a, Mfsd2a, Mgmt, Mgp, Micall2, Mki67, Mlc1, Mmp15, mt-Nd3, Mag,
Mtss1, Mylk, N4bp2, Ncam1, Ndrg1, Necab2, Nfyc, Nit2, Nr2e3, Nrg4, Nrp2, Nrsn2, Nts, Oprm1, Ostc, P2ry1, Pacs2, Padi2, Palb2, Pappa, Pbx3, Pcbp3, Pcdha7, Pcsk6, Pdlim2,
Pelo, Pgm1, Pknox1, Pla2g4c, Plcd1, Pld2, Plxdc2, Pofut2, Polr2m, Ppih, Ppp2r2b, Ppp4c, Prkn, Prmt2, Prr18, Pmp22, Qki, Rasgrp3, Rbm4, Rec8, Ret, Rftn1, Rgs3, RNASET2, S100a16,
Samd14, Samhd1, Scand1, Scarb1, Sdc4, Sebox, Sec61g, Selenop, Sema4g, Sema6d, SERPINB1, Serpinf1, Serpinh1, Shisal1, Sigirr, Slc10a4, Slc13a3, Slc17a6, Slc18a1, Slc2a5, Slc34a1, Slc35b2, Slc38a4, Slc39a12, Slc4a9,
Slc5a3, Slc6a11, Slc6a4, Slc6a9, Slc8a3, Slco3a1, Sntb1, Snx20, Snx22, Sox11, Sox13, Sparc, Spint2, Stat3, Stx16, Styxl1, Suv39h2, Tacr3, Tbkbp1, Tfpi, Timcc, Timp1, Tmem106c, Tmem176a, Tmub1,
Tmx1, Tppp3, Trabd, Tspan4, Tube1, Tulp4, Txnip, Tyr, Ube3a, Uck1, Ufc1, Vat1l, Vav1, Vim, Vsx2, Wdr6, Wnt2b, Wscd1, Zbtb20, Zcchc12, Zfp263, Zfp423, Zfp521, Zfp618, Zng1
